Organism: Homo sapiens
Source: ChEA3 tissue library, osteoblast
Content: genes co-expressed with the factor in samples of this tissue

Co-expressed genes (300):
ABCA6, ABCA9, RPL31P58, MCTP2, MTARC1, RP11-226E21.4, REPS2, H2BC15, MAGI2, APOL4, H4C8, PHKG1, CCNJP2, H2AC6, SFT2D2, H3C15, H3C14, USH2A, NXNL2, SLC2A3P2, RP11-705C15.2, RAB5CP1, NRSN1, H3C10, MEGF11,
ADAM32, RP11-386I23.1, EVI2A, CHI3L1, GOLGA2P5, CIAO2AP1, ITGB8, TPRG1, CFAP69, DNM1P51, HMGB1P23, RHOBTB3, H2AC11, PPEF2, AKR1C3, ZSWIM1, RP11-74D7.1, KCNJ15, PLLP, MTSS1, FMO3, SLCO4C1, H2BC4, LHFPL5, H2BC7,
CD6, OMG, ASPA, RP11-384L8.2, STK17B, IL7, H2AC19, DIP2C-AS1, ELOA3P, RP11-320P11.1, ACSM3, ZNF277, RP11-467I20.4, EFCAB12, RP11-100G15.12, SLC1A6, TRAPPC3L, KIZ, RP1-34B20.21, CCDC169, AP002962.1, ERVW-1, MYCBP2, LPIN1, EIF4B,
RP11-648L3.1, ETF1P2, RP11-252A24.2, H2AC13, ZNF442, H2AC8, ALDH6A1, FBXO15, KCND2, SPATA6L, B4GALNT2, DNAH7, EFCAB3, H4C3, AP000925.2, TEX9, MRPS21P7, C19orf67, RP11-455G16.1, USP3, RP11-1J11.1, ZNF141, PCCA, ANKRD30BL, EYS,
PLCG2, RP11-98J23.1, H1-4, SERPINA10, ARHGAP15, H2AC17, H2AC12, ERVFRD-1, PTGFR, RP1-27C22.1, CDHR3, AC079807.3, SMAD2, INMT, PLEKHA5, H2BC3, RP1-145M24.1, H2AC14, CTD-2017C7.3, H3C11, H1-5, AC011242.5, EFCAB5, POU5F2, LMO3,
ANKRD20A19P, SLC22A25, NDUFB9P1, H4C16, SULT1C5P, RP11-9J18.1, STON2, MTRNR2L1, RIMBP3C, CTB-159G17.4, APLF, ZBP1, ATF7IP2, RP11-176H8.1, ACAP1, H3C3, GPR137C, SLC25A47P1, ELP2, EEF1A1P32, TOR1AIP2, PDE1A, DNAI4, ZNF557, AC005086.3,
CCL16, H4C11, POU5F1B, PHF3, RP11-225N10.3, AP3B2, PCDHGB8P, ANKRD36BP2, ICA1L, H2AC21, H4C6, DELEC1, H2BC13, MTRNR2L8, H2AC15, RP11-288K12.1, PRR4, RP11-749H20.3, ZNF430, KLHL24, INSL6, H4C14, FCRL5, MTRNR2L10, ZNF385C,
RP11-124L9.2, HSH2D, DIPK2B, EIF4E2P1, RP1-102G20.4, H1-2, H3C2, MPV17L, NFU1P2, TRAPPC2P2, RGSL1, RPS3AP42, AP000857.2, RP11-277I20.2, H2BC6, RP11-21M7.2, RP11-3K24.3, CHCHD4P5, H4C4, MTRNR2L12, OR3D1P, RPS26P5, AC083875.2, CTD-2008O4.1, HECA,
DYNC2H1, HSBP1P1, H4C5, SNX2P2, DNAJC19P8, AC004945.1, FGGY, PATE4, RAB37, ATP8A2P2, AC003989.4, RPL21P23, NOTCH2NLA, AL358113.1, ELOBP4, ACSM5, H2AC4, AC093084.1, DNM1P47, PRR13P1, MITF, TMEM14EP, RPL5P4, LOC100421166, RP11-454F8.2,
RP11-1023L17.1, RP4-777G9.1, AP000769.1, TBC1D16, SPECC1, UGT1A1, H2BC10, RSU1P3, RP11-673D15.7, MLYCD, ZNF426, MARCKSL1P2, HLA-Z, SLC25A39P1, CSMD3, GPR18, EML2, RP11-410C4.2, RP11-687F6.4, FGF13, MAPK9, WTIP, NIP7P3, PHB1P2, ZNF429,
FAM227B, SNRPGP18, RP11-453N18.1, AC007327.6, ADH4, RP11-1023L17.2, TAC4, RP11-452D2.2, BMP2KL, RP11-162A12.3, NCMAP, H3C12, RP11-81B10.2, PARD3, CEP295NL, MKRN5P, H2BC21, DAOA, RP11-170N16.2, WDR86, AC008072.1, ONECUT3, H2AC7, KCNJ13, IL6ST,
HLA-DPB2, RP11-475E11.2, RP11-19G24.2, RPL3P6, GUSBP2, RPS16P5, PKD2L2, BMS1P22, RP11-44D5.1, RP11-43D4.2, BICC1, TAS2R9, ANAPC10P1, RLIMP1, CTB-20D2.1, RP11-102M11.1, SHOC1, NOA1, ABCC6, HSP90AB4P, VNN3P, AP004289.1, TTC16, C6orf163, AC007790.4

Transcription factor: TSHZ2 (teashirt zinc finger homeobox 2)
